chloroplast membrane
Homo sapiens, Harmonizome dataset COMPARTMENTS Text-mining Protein Localization Evidence Scores

Either of the lipid bilayers that surround a chloroplast and form the chloroplast envelope. (Gene Ontology, GO_0031969)

Set type: cellular component
Association: protein-cellular component associations from automated text-mining of biomedical literature
Measurement: association by text-mining

Genes (97):
SAMM50, MGAM, GZMK, DECR1, STK16, TIMM22, CYP26A1, SLC25A1, KCNB1, CTPS1, EFS, SLC30A2, HSPB8, GOT1L1, AP1AR, PPBPP1, FDXR, DNAH8, HSPA4, HSP90AA1, MDH2, NFU1, MDH1, NOC2L, SAMHD1,
DFFA, LPO, RHBDL1, EGLN2, PCK2, PCK1, ARL2, ZNF346, LDHAL6B, TXN, RNASEH2A, TXNDC9, CAND2, ENO3, TIMM17A, SNRNP40, CPN1, PPOX, ALDOC, GET3, CLPS, ALDOB, EN1, PLA2G1B, ABHD14A,
A4GALT, CHRM2, ABO, DGAT1, ALDOA, LDHAL6A, TOB1, NMT1, FH, CD2, TNNT2, ALB, LDHC, SHMT2, HAO1, HAO2, CA8, PTGDR, PNLIP, GZMM, CHCHD4, CA7, CRYGD, RIPK4, GFER,
ABCA1, MPIG6B, TNNI3, LDHB, SELENOS, TRIM37, SHMT1, FECH, TIMM23, COX4I1, TNFSF13B, TYRO3, KCNMA1, PFN4, PFN2, ERVW-1, PFN1, P4HB, DHFR, CALM3, CALM2, CALM1
